nih 3T3
Mus musculus, Enrichr library Mouse Gene Atlas

Set type: genes expressed above or below average in a tissue or tissue sample
Resource: http://biogps.org/downloads/

Genes (252):
1110038B12Rik 1810014B01Rik 2300009A05Rik 2610005L07Rik 2700099C18Rik 2810047J09Rik 2900005I04Rik 3110039M20Rik 4930444E06Rik 4930447F24Rik 4930535I16Rik 4933407C09Rik 5730408K05Rik 9130604C24Rik 9430002A10Rik 9430099H24Rik Adat1 Adat2 Ago3 AI314180 AI506816 AI597468 Angptl2 Anln Aqr
Arhgef17 Arl14ep Armc6 Armc9 Asap1 Aspm Asxl3 Atad2 Atl3 Atp10a Atp23 AU022194 Axl BC042782 BC049807 BC056474 BC068281 BC088983 Bdnf Bnc2 C630043F03Rik C79709 Cav2 Cavin1 Cbx5
Cdh4 Cep68 Chaf1b Chd6 Cinp Ckap2 Clspn Cops2 Cplane1 Crabp1 Csgalnact1 Cspg4 Ctdsp2 Ctnnal1 D10627 D17Ertd96e Dancr Ddx39a Dlg5 Dnm3os Dph1 Dph2 E2f7 Ebna1bp2 Eef1d
Efcab7 Efemp1 Eif4b En1 Epb41l1 Ercc1 Etaa1 Fanca Fancb Fance Fancf Fancl Fer Fgf10 Fgf7 Fhl3 Fosl1 Foxc2 Foxf2 Foxj3 Fv1 Gabpb2 Gadd45gip1 Glmn Gm38403
Gm4924 Gm5112 Gnb1 Gpr149 Gtpbp3 H13 H60a Haus6 Heatr3 Heatr5b Hmga2 Hoxa3 Hoxd8 Hps1 Ier5l Igf2bp3 Igfbp6 Il1rl1 Ino80 Ipo7 Kat6a Kcna1 Elk3 Knstrn Layn
Lhx6 Lmna Lpar2 Lrrc41 Lsm6 Lss Luc7l Matr3 Mcph1 Med1 Medag Mettl15 Mfsd11 Mipol1 Mmab Mpc2 Mpdz Mre11a Mrpl15 Mrpl17 Mrpl19 Mrps11 Msantd3 Mtap Mtrfr
Mvk Mycn Myh10 Myo1h Nav2 Ncbp2 Ndc1 Neurod2 Nfat5 Notch2 Nr2f2 Nsdhl Obsl1 Osr1 Parpbp Pcdh18 Pcdh19 Pcdhb21 Pdgfc Pdss1 Peg12 Phex Phf3 Pias3 Pigt
Pimreg Pofut1 Pole3 Polh Polr1a Prkca Prpf31 Psmd11 Psmd5 Ptgfr Ptrh1 Pvr Pvt1 Rab23 Rab26os Rab8b Ralgapa1 Rin1 Rnf168 Rnf2 Rpl37a Rpl39l Rps18 Rps24 Rps27
Rrs1 Rtcb S1pr3 Sack1d Sae1 Sf3a3 Shmt2 Six4 Ska1 Slain1os Slc10a7 Slc25a42 Smcr8 Snhg10 Sox12 Spaca6 Ston1 Tbx18 Tcea1 Tcf3 Tfap4 Tm4sf1 Tmem109 Tmem69 Tmpo
Tnfrsf22 Tpbg Traf7 Trappc4 Trib2 Trmt112 Trmt2a Troap Trpm7 Trub2 Tspan11 Tuba-rs1 Twist2 Ube2d-ps Utp11 Vmn1r41 Vmn1r43 Vps36 Wdr87 Yars1 Ybx1 Zbed3 Zfp111 Zfp248 Zfp28
Zfp507 Zfp597
